# Miyoshi myopathy

Organism: Homo sapiens
Source: Enrichr library Rare Diseases AutoRIF ARCHS4 Predictions
Set type: genes associated with a disease
Resource: https://amp.pharm.mssm.edu/geneshot/

Genes (200):
TMEM127 TNNT3 MB TMEM38A LAMP1 GPD1L ENO3 HRC SHISA4 RHOQ CASQ1 MFN2 ARHGAP31 XIRP1 RPL7P3 HHATL PRKACA LMOD2 TXLNB MAP4 IGF2R SCN4A PPP1R3A EHBP1L1 CALML6
PDLIM3 KLHL38 PGM1 TRDN COQ8A UNC45B ANXA11 WDR1 TPM2 TLN1 TNIP1 ACTA1 SGCG DUSP13B BIN1 STAC3 APOBEC2 TNNC2 KLHL40 PPDPFL CHMP4B ATP2A1 MYF6 FBXO40 XIRP2
MYOM2 ALPK3 PYGM NUCB1 TRIP10 TNNT1 SYNPO HSPB7 PACSIN3 ASB10 AMPD1 CACNA1S LDHD NRAP OPTN TNNC1 SGCA ANKRD23 CKMT2 SAMD4A TOM1 PTP4A3 HSPB8 SYNM SMTNL1
PROB1 CLIC5 MYBPC1 MYOM1 ZDHHC5 FITM1 SIRPA ADPRHL1 AGL ACO2 HJV RAPGEF1 CASQ2 DUSP3 PADI2 SMCO1 CORO6 KIF1C SPEG MYOT MYADML2 SMPX PDE4DIP MGAT1 MEF2D
TCEA3 DNASE1L1 MAPKAPK2 ESRRA DCAF6 HSPB6 OBSCN MAP7D1 UCP3 SMYD1 MYOZ1 PEBP4 CH17-472G23.4 FBP2 MYBPC2 PSAP PERM1 RBM24 ACTN3 MYL3 SYNPO2L MYL11 ADSS1 KLHL41 LRRC14B
MYO18A NEB ATP2A2 C10orf71 PPTC7 CA3 SMTNL2 RTN2 RYR1 PPP1R3C PGAM2 HSPB2-C11orf52 GRN MYLK2 CYB5R1 PLEKHM2 SRL CSRP3 GYS1 RXRA ZBTB47 MYO18B CAVIN4 CMYA5 JPH2
CAST NFE2L1 YBX3 SETD7 MYH2 MYL1 FHL1 KLHL31 NT5C1A TCAP VGLL2 LRRC39 MYPN MYOM3 SLN TTN KIF13A ASB2 ANKRD2 LDB3 ACTN2 COX6A2 ISY1-RAB43 TMOD4 FHL3
TRIM54 CTSZ RPL3L GNAI2 SNTA1 PLPP7 USP13 CKM OGDH STYXL2 FLII WI2-1896O14.1 RP11-766F14.2 FYCO1 SYPL2 DHRS7C PRKAG3 TNNI2 CACNG1 SVIL AC013461.1 DES ARHGEF11 TMBIM1 ANO6
